# hsa-miR-4787-3p

Organism: Homo sapiens
Source: Harmonizome dataset TargetScan Predicted Conserved microRNA Targets
Set type: microRNA
Association: target gene-microRNA associations predicted using conserved miRNA seed sequences
Measurement: association by computational motif search

Genes (10):
- BPNT2 (3'(2'), 5'-bisphosphate nucleotidase 2)
- PCBP2 (poly(rC) binding protein 2)
- TMEM26 (transmembrane protein 26)
- VAMP2 (vesicle associated membrane protein 2)
- UBE2W (ubiquitin conjugating enzyme E2 W)
- TNRC6C (trinucleotide repeat containing adaptor 6C)
- ZNF275 (zinc finger protein 275)
- EEF1A2 (eukaryotic translation elongation factor 1 alpha 2)
- FAM131A (family with sequence similarity 131 member A)
- TNPO1 (transportin 1)

Link: http://www.targetscan.org/cgi-bin/targetscan/vert_70/targetscan.cgi?mirg=hsa-miR-4787-3p
